FGFR4
Homo sapiens, miEAA, miRTarBase mature

microRNAs (28):
hsa-miR-15a-5p hsa-miR-15b-5p hsa-miR-16-5p hsa-miR-1909-3p hsa-miR-195-5p hsa-miR-214-3p hsa-miR-3151-5p hsa-miR-3619-5p hsa-miR-424-5p hsa-miR-4447 hsa-miR-4472 hsa-miR-4716-3p hsa-miR-4723-5p hsa-miR-491-5p hsa-miR-497-5p hsa-miR-5698 hsa-miR-6510-5p hsa-miR-6722-3p hsa-miR-6742-5p hsa-miR-6794-5p hsa-miR-6796-5p hsa-miR-6798-5p hsa-miR-6799-5p hsa-miR-6825-5p hsa-miR-6838-5p
hsa-miR-6870-5p hsa-miR-7111-5p hsa-miR-761
